microRNA set: TCERG1
Species: Homo sapiens
Database: miEAA, miRTarBase mature

microRNAs (27):
- hsa-let-7a-5p
- hsa-miR-1283
- hsa-miR-217-5p
- hsa-miR-222-3p
- hsa-miR-296-3p
- hsa-miR-299-5p
- hsa-miR-29b-2-5p
- hsa-miR-3163
- hsa-miR-328-3p
- hsa-miR-3667-3p
- hsa-miR-3671
- hsa-miR-410-3p
- hsa-miR-4418
- hsa-miR-4703-3p
- hsa-miR-5000-5p
- hsa-miR-5011-5p
- hsa-miR-509-3-5p
- hsa-miR-509-5p
- hsa-miR-5701
- hsa-miR-607
- hsa-miR-615-3p
- hsa-miR-6734-3p
- hsa-miR-6807-3p
- hsa-miR-6868-3p
- hsa-miR-769-5p
- hsa-miR-877-3p
- hsa-miR-98-5p
